Gene set: GOBP_LEUKOCYTE_MEDIATED_CYTOTOXICITY
Species: Homo sapiens
Database: MSigDB 2026.2.Hs, GO biological process
Description: leukocyte mediated cytotoxicity
Exact source: GO:0001909

Members (133):
AGER AP1G1 ARG1 ARL8B ARRB2 AZGP1 AZU1 CADM1 CD160 CD1A CD1B CD1C CD1D CD1E CD2 CD226 CEACAM1 CEBPG CLEC12B CLEC2A CORO1A CRK CRTAM CTSC CTSG
CTSH CX3CR1 CYRIB DAO DNASE1 DNASE1L3 ELANE EMP2 F2 FADD FCGR1A FCGR1BP FCGR2A FCGR2B FCGR2C FCGR3A FCGR3B GRB2 GSDMB GZMB HAVCR2 HCST HLA-A HLA-B HLA-C
HLA-DRA HLA-DRB1 HLA-E HLA-F HLA-G HLA-H ICAM1 IGHE IGHG1 IL12A IL12B IL12RB1 IL21 IL23A IL23R INPP5D ITGAM KIF5B KIR2DL4 KIR3DL1 KLRB1 KLRC1 KLRC2 KLRC3 KLRC4
KLRC4-KLRK1 KLRD1 KLRF2 KLRK1 LAMP1 LEP LGALS9 LILRB1 LYST MICA MPO MR1 NCKAP1L NCR1 NCR3 NECTIN2 NECTIN4 NFKBIZ NKG7 NOS2 PCYOX1L PIK3C3 PIK3CB PIK3R1 PIK3R6
PLEKHM2 PRF1 PTPRC PVR RAET1E RAET1G RAET1L RASGRP1 RIPK3 SERPINB4 SERPINB9 SLAMF6 SLAMF7 SLC22A13 SNAP23 SPI1 STAP1 STX11 STX7 STXBP2 TGFB1 TIGIT TREM1 TUBB TUBB4B
TYROBP ULBP1 ULBP2 ULBP3 VAMP7 VAMP8 VAV1 XCL1
